DLD1 LARGE INTESTINE
Homo sapiens, Enrichr library Cancer Cell Line Encyclopedia

Set type: genes highly expressed in a cancer cell line relative to other lines
Resource: https://portals.broadinstitute.org/ccle/home

Genes (45):
TMEM52B LOC284798 HOXB9 POLN SLC6A20 IL33 LOC100506373 IGFL2 CRTAM DOCK8-AS1 C4BPB HOXA11 CDX2 AXIN2 HOTTIP CXCL5 CST7 LOC100128893 TNNC1 PF4 HOXA6 KRT20 ILDR2 GRHL3 IL20RA
MSH4 ASCL2 CCL26 LOC404266 RASSF9 KRT71 ENTREP2 LOC339298 TRIM15 HOXA13 ZFP57 IFT25 LOC100506082 RORA GDPD3 KCNV1 OLR1 PRR9 HSD3B1 LRRC42
